Li-Fraumeni syndrome
Homo sapiens, Alliance of Genome Resources disease annotations

A syndrome characterized by autosomal dominant inheritance of increased risk of developing several types of cancer, including breast cancer, osteosarcomata and soft tissue sarcomata.

Identifier: DOID:3012
Synonyms: LFS; Li-Fraumeni familiar cancer susceptibility syndrome; sarcoma, breast, leukaemia and adrenal gland syndrome; sarcoma, breast, leukemia, and adrenal gland (SBLA) syndrome; sarcoma family syndrome of Li and Fraumeni; SBLA syndrome
Parent terms: is a autosomal dominant disease; is a Hereditary Neoplastic Syndromes; is a DNA Repair-Deficiency Disorders
Child terms with annotated genes: Li-Fraumeni syndrome 1 (1); Li-Fraumeni syndrome 2 (1)
Evidence codes: IAGP association of genotype and phenotype; IEA electronic annotation

Associated genes (1):
- TP53 (tumor protein p53): implicated via orthology, IEA based on tp53 (Dre) | implicated, IAGP PMID:1631137

Further genes annotated to more specific terms (1):
CHEK2
